# reticular nucleus of thalamus, right

Organism: Homo sapiens
Source: Harmonizome dataset Allen Brain Atlas Adult Human Brain Tissue Gene Expression Profiles
Set type: tissue
Association: gene-tissue associations by differential expression of gene across tissues
Measurement: gene expression by microarray

High expression (1641):
TMEM185B, KLB, PARP4, GRM3, GPR37, SESTD1, STMN4, ALYREF, SLC6A19, PEX11G, URM1, OR7E5P, OMG, BOLA1, FGF4, CDC42EP1, FNTA, LOC440181, PSMB9, TRIP12, PLLP, PLAAT2, ABHD17B, CPA3, CD9,
SGCB, IPO13, SEC23B, NBR1, DYNC1I2P1, FTH1P20, DYNC1I2, RBPJP6, MATN1-AS1, INPP1, SYNGR2, GNAI3, FAR1, CDX1, CINP, YPEL2, RAB33A, CERS4, LMTK1, ENPP4, LARP6, NSMCE1, MATN1, KLHL32, LANCL1,
CD47, DDX18, C9orf85, ZDHHC9, ABCA2, CEP85, LAMP1, PLEKHH1, ZZZ3, DPYSL2, NINJ2, ROGDI, WASHC5, PACSIN3, EFHD1, SAMD4B, LOC645195, TAX1BP3, CUTC, NPC1, MYRF, MOSPD2, PACC1, SFT2D1, CNTNAP4,
DCBLD2, RGCC, PGAP2, PRR18, DBNDD2, FUT8, LDB3, RTKN, FEZ1, SLC44A1, AGTRAP, TMEM64, FBXO7, ZFPL1, TMX2, TSEN15, SGCE, TARS3, SNX6, GCLC, TRIM59, SCAMP1-AS1, AGPAT4-IT1, APPBP2, BCKDHA,
TTYH2, CYP7B1, SLC6A10PB, HNRNPKP3, KRTAP21-1, MINDY1, PRRG1, MYADML2, SUN2, SETD9, RDX, ATG4C, MAL, ARHGAP23, GPIHBP1, MKRN3, UNC5C, SLC35D2, CNTN2, SMIM15, SNX22, AMER2, GNRHR, FRYL, SLC22A15,
MAP4K5, GPSM2, TRAF4, GNAI1, NCAPH, FAAH, PIGB, FCHO1, IL1RAPL1, APLP1, PSEN1, GOLGA7, PRKCQ-AS1, OIP5, TP53TG5, GJD4, SEMA4D, HPN, PHLDB1, TYMS, C18orf54, PTPRD, ELOVL1, SFR1, PIEZO2,
CBR1, PSMC2, SHROOM4, CD22, TRAFD1, GTPBP8, VWA1, BBX, BOK, TRAPPC6A, ERMP1, GEMIN8, SCCPDH, CDC20, CNDP2, CHRM5, PDE1C, PRR5L, MAP7, UBIAD1, RAB9BP1, JAM3, CNP, PICALM, BLZF1,
NHLRC3, IFNA1, POC1B, LTN1, FAM107B, PIGT, ARMC1, SEC22C, SCARB2, QKI, MIF4GD, IBSP, NKAIN2, SCD, LOC646719, POMGNT1, SLC25A48, SLC11A2, SNX30, IST1, ZNF24, SAP30, NUDCD2, POLK, LAMP2,
PEPD, KLRC3, CTSL, AP3B1, PCCB, GPR37L1, EIF1P3, RABGEF1, ASPA, ADAM15, MAGT1, ADO, TRIM2, SHC4, SHKBP1, TTLL7, FAM13C, ZBED3, BTBD16, SHISA4, VAMP3, HDAC11, HSBP1, ARHGEF1, FMO4,
PIGM, DMRT2, LOC100270746, ANAPC5, TMEM79, TSPAN15, PPP6C, TAF11, HHATL, SLAIN1, RNH1, DIMT1, CLDN11, RPL3L, GSTZ1, DSEL, UBE2E1, SPOPL, APOD, ALAD, MOG, SST, C1GALT1, FTHL17, KLHL24,
HINT3, ST3GAL4, RHOU, CCP110, GCA, LIN54, SLCO1A2, OR1S1, NXPE3, FAM3A, RER1, SELENOS, SECISBP2L, RHBDL2, OPALIN, TBCEL, TMEM235, TBC1D12, SLC71A1, EPCIP, GAMT, ACKR2, NADSYN1, TALDO1, C12orf76,
MYADML, MICALL1, ACSL1, RNF141, GAB1, PLEKHB1, TMEM140, PAQR4, NCAM1, TJAP1, KNOP1, KLHL4, HSPA2, PAIP2, TMEM50A, TMEM87A, RBP7, PRDM7, KDELR3, CRB2, TPP1, AQP8, RAB5B, CTSV, WNT5A,
WDR45B, PLAAT3, SPAG9, EMC2, CREB5, VRK2, RBPJ, AXDND1, EFS, RFC1, LURAP1, TAS2R50, CANT1, DEPDC7, MINPP1, CA14, GPM6B, PTP4A2, PLEKHG4, CPSF2, TPPP, ABCA8, LRRC8D, PEX7, ZNF565,
TFEB, IFT80, MVB12B, IFNA4, PEX10, BACE1, TNFAIP6, DHCR7, ZFYVE16, PLOD3, IGSF11, RNF13, ARID5B, CPOX, SPOCK3, CRYAB, FTH1, PRKCQ, ARFRP1, CERCAM, SYVN1, C21orf91, ERMN, CLN8, FRMD5,
NUBP2, IQGAP1, PMP22, SERINC4, CDK19, RAB9A, TTC23, KCNJ2, LOC646938, PDE8A, LINC00320, ADIPOR2, INHBB, GPRC5B, SLC45A3, KCNH8, PLEKHG3, G6PC1, ENPP6, SEPTIN4, CARHSP1, P2RX7, TRAF1, KLRC2, CYP4V2,
SHB, STX7, BLID, GAS1, CDC14B, PRSS57, SH3GLB1, MACIR, SH3TC2, ANKRD65, CPD, STYXL1, PCED1A, RDH11, CKS1BP6, TMEM151A, PDE6B, CCR3, HIP1, TBC1D10B, MYO6, CYBC1, NCF1C, CD82, SLF2,
CLCA4, PARP1, DEFB115, ABCA6, GRHPR, TRPV3, SLC39A6, COA4, SSH2, LIX1L, REEP4, POGK, PRKACB, RENBP, TRAM1L1, DHTKD1, TIMP2, PTGES2-DT, TTN, TULP4, TMEM273, ZNF652, NUP155, SLCO3A1, PLP1,
PNOC, SELENOF, CARF, ZNF708, RHOA, PEX16, RIOK3, CDHR5, PLIN2, UNC50, CAPN13, NLRC3, POLR2M, PLPP2, MYLIP, RNF125, SCAMP2, BCAR3, PSME4, ENPP2, INTS13, PHLDA1, MAP4K4, MYO1D, CARNS1,
SELENOP, APBB2, SLC35G1, CBFB, CD27-AS1, FMC1, TMED7, ERBB3, GPHB5, LOC100128816, TMED10, DHODH, RHNO1, TSGA10, CCDC121, TMCC3, BTBD8, HSD17B4, S100A1, TTC32, CDH19, ARHGAP1, UFL1, SOX10, GUSBP11,
TRPM6, KIF13B, ARHGEF10, SLC31A2, TMEM209, SOX2-OT, OLIG1, PLPPR1, NRBP2, LPAR1, TMEM165, SILC1, LIPA, CYP27A1, PXK, RASGRP3, OR8S1, RNF114, TSC22D4, OLIG2, LINC00977, COPS2, COL4A5, SMC4, KRTAP12-4,
BOLA2, OR4K2, SOS2, SEC14L5, GINS4, LRRC63, MRAP, HSPA1L, ZNF146, CA2, CD164L2, GLDN, MEGF10, CYTH1, NAIP, CBX8, EDIL3, TBC1D2, STAMBP, HEPACAM, TMED1, FMNL2, TBL3, PTMA, FOLH1B,
SERINC5, SERPINB8, SAPCD2, ADAMTSL5, TJP1, CCDC159, CERS2, IVNS1ABP, PTDSS2, CPT2, TENT2, GUSBP2, ADGRE5, SMA4, CREB3L2, MED14, ATP1A1-AS1, SERPINB2, TMC7, PPP2R2A, MGC16025, MYEOV, LAYN, SIRT2, RTF2,
ZNF485, ITCH, NDRG1, PIK3C2B, NCF1, TCP11L2, GLTP, FAXDC2, AASS, CXADR, CAGE1, ZNF227, LOC100289290, SEPTIN7, GAL3ST1, SBDS, PLXNB3, ANKRD13C-DT, TMBIM1, TMEM139, CCNE2, CD300C, SALL1, KLRC1, GREM1,
SLC13A3, BUD31, MIR17HG, BKGD, TYMSOS, H2AC6, SF3B6, TUT7, TFG, ARSA, ASTE1, DHH, HAUS6, PRND, KIF19, KRTAP10-6, OR10G3, COMT, SHPK, NFYB, EVI2A, TWSG1, PCSK6, CAPN3, ITGAM,
CPQ, CLDND1, COPS5, CTNNA3, CGAS, QDPR, MAG, PCLAF, CDC14C, SYPL1, PDHB, SH3YL1, CCDC167, SLC25A13, FFAR1, FRMD4B, ZNF488, KRTAP6-1, CHRNA7, PROX1, FA2H, MAN2A1, C22orf46P, LINC00626, MAP3K11,
TMED10P1, COLGALT2, GNAI2, ANKRD40, VEZF1, TMEM37, VPS13C, PTP4A1, COL9A2, NEK3, XPNPEP3, PPP2R3A, HIP1R, C1orf210, RAP1A, WNK1, TMTC2, BRD7P3, KIAA1958, NLGN3, SYS1, ADA, MLYCD, SCNN1B, ZNF619,
CYB561D2, MYO9B, DEPTOR, PHACTR3, SFT2D3, KIF2A, RFFL, DOHH, PREX1, ACAD11, HMOX1, GCSH, ARHGAP21, TMC6, HSD17B3, CNKSR3, CTNS, SHTN1, TTC7A, DIABLO, ZDHHC8, MTRR, CCIN, CEP97, KRTAP8-1,
HBP1, PDGFA, PRDM6, FAM225A, ACTL6A, SEMA6A, SNX18, ATP11A, EIF5B, FAM184B, OR4C15, PLD1, DOCK10, GM2A, FPR1, TMEM258, SLC1A5, CACNA2D4, PDK4, ETFB, SGK2, VMP1, LRIG3, CTNNA1, SPATA25,
HCFC2, TMEM179B, SAR1B, CORO1B, RPL23AP82, PPP1R14A, ATRAID, THBS2, CLCN4, SLX1A, NBR2, ZNF35, ZNF649, FIGN, CBFA2T2, MTUS1, SNX5, NECTIN1, TICAM2, NFKBIB, HUS1, LRP2, TAP2, FIRRE, PKD1L2,
KCNMB2, ANKIB1, CTSLP6, EQTN, CCDC149, OOEP, FAM124A, KLRC4, CDH26, APIP, DAPK2, SLC34A1, TASOR, MOBP, MGMT, LAPTM4B, SOX8, PDE4B, GJB1, SQLE, CKLF, TMEM98, GALP, ANP32BP1, TPSG1,
CCDC166, PI16, CTTNBP2, MND1, PAFAH2, FXYD4, USP31, ANP32B, ARCN1, NCSTN, OPN1LW, COL9A3, FCHSD2, HARBI1, MOCS1, CD164, FOLH1, MAP3K19, CMTM5, SVIP, CCNB3, PIP4K2A, GPD1, HTR6, CDK18,
BRCA1, PRTFDC1, ST13P4, DICER1-AS1, CARD9, ACP5, NEO1, SPECC1, WIPF1, FAF1, CDC73, GALNT6, DPP3, PAIP2B, MTMR10, THEMIS2, TM9SF3, CCNI2, FZD5, ZNF189, TIPARP, SPRTN, ZNF107, DAAM2, MUC5AC,
LRRCC1, FOXO4, YES1, SMIM7, PSMA7, RNASE1, GALC, CDK5RAP2, BAMBI, CYREN, OGFOD3, RO60, MCM9, RHOB, FAHD2A, BTBD19, OTUD7B, SEMA3B, GUSBP3, EEPD1, SMIM14, SOCS6, APH1A, IP6K3, KRTAP6-3,
CSH1, AFMID, SEC24C, DIP2B, CDKN1C, FAM120C, LCE3B, UVSSA, PADI2, NOTCH1, ACTG1P4, NPCDR1, LOC442293, KDM6A, FRK, NCBP3, POPDC1, OR3A3, TMEM59, MID1IP1, LRRC1, EMC6, MYOT, FAM178B, BIN1,
LMNA, IDO1, REEP3, TTLL11, SCD5, ZDHHC20, KRTAP10-8, S100A14, ANKRD13A, NIT1, GTF2F2, PIR, NMNAT1, GANC, SLC12A2, GPC2, KRTAP10-9, FBXO32, C11orf65, CYB5R2, ARIH2OS, LPXN, SLC12A9, SLC35A5, GIPC1,
PTK2, RIPOR3, HHIP, ACTRT1, PWP2, CLEC4A, ANO4, HTATIP2, ARHGAP30, USP40, GLIDR, MRPL48, IKZF5, IFIT2, GAB2, CHMP2B, RBM42, LPIN3, KCNG2, POLR2G, DOCK5, EFNA1, C1QTNF6, CREG1, ACAD10,
SEPHS1P4, CHST3, PPIB, CEACAM16, TRIM16L, TRPM5, POLE2, WWP2, NPSA, SRP54, SPACA5, MEGF9, SPRY4, MYO1E, PTGDS, UGT8, OSGIN1, PPP2R1B, MED11, CYB5D2, GDE1, GABPB2, IZUMO4, SLC23A3, MVP,
TMEM179, RAP1GDS1, C18orf32, DERA, SPSB1, TPT1P13, PLXNB1, FTCDNL1, FUT6, TXNIP, LITAF, KIAA1328, SASH3, TYW3, KRTAP10-11, PSAT1, SH3KBP1, MRPS16, RASSF2, ANLN, CFAP144P1, RHBDD1, MSLN, ACAA1, TP53INP2,
RASSF8, C16orf78, NUDT5, CDC42EP2, ABL1, GKN1, SGK3, NFE2L2, RECQL5, OR7E91P, HSPA6, APOL5, SEC11A, ADI1, SLC48A1, TCFL5, PPP4R2, ZC3H13, C19orf48P, SLC35A2, TYMP, FGFR2, DAD1, SGK1, DNAJB2,
KEAP1, CNDP1, GALNT2, LDLRAD4, SYNE3, CGB2, TMEM184A, GTF2IRD2P1, KRTAP10-5, FSAF1, CEP104, ZEB2, MDM4, GPR78, TMEM9B, NUP214, SLC11A1, FOXE3, ZNF326, LOC100131170, CSRP1, RNF130, AGMO, AMPD3, EEIG1,
TCF12, GATM, SLCO6A1, SPG11, UBE2G1, TMEM144, A1BG, LY6S-AS1, COX14, C19orf18, IFI35, CSTF2T, PROM2, DNAJC3, HNRNPC, SEPTIN2, MLH3, ABHD5, SPAST, B3GNT9, DNM2, ARAP2, TF, WASF2, ABCD3,
NKX6-1, MRPS28, PPFIBP2, KRTAP13-4, CMC2, UBXN4, NPR3, WSB1, PSRC1, ARL6IP5, SDF2, PSG11, LINC03122, LOC100130746, DCAF13, IL18BP, RASA3, C20orf181, LMF1, ATF3, OR7A10, DENND5A, EPB41L2, CUEDC1, SLC4A2,
CCDC141, PSMA2, PIGV, SERTAD2, PARP10, MOB3B, HEBP1, FECH, LBR, CCL21, ARRDC2, KRTAP12-2, CSAG3, HLA-DRB3, PRDX4, CAT, PRICKLE3, PRKCSH, SLC18A1, EML2, TMEM256, TAFA4, HMBS, CNGA1, EIF3F,
ZHX2, CPEB2, HNRNPR, BST1, P2RY6, MAFK, HPS5, ADAM10, DDX11L2, LOC728819, SPDYC, TMEM14C, LOC100288929, CILK1, SYNJ2, KRTAP19-7, PCOTH, SLC39A7, KLK6, SLC35B2, CETN3, ITGA2, TMEFF1, PPDPF, DDO,
WDFY2, PFKL, MARCKSL1, TBXAS1, ALOX5AP, RFTN2, UBE2J1, LLGL1, CTSS, CENPB, KIAA1755, PRDX1, CIMAP1C, FAM234A, CDH16, GOLGA1, LGALS9, AKAP19, OR6X1, SH3GL3, EFCAB14, ALG14, AZGP1, AHSA2P, USP30-AS1,
ENDOD1, HPGDS, SLC10A2, ITGAL, RYBP, AGPAT4, ANO7, CSMD2, S1PR5, LOC401480, PHLPP1, SLC22A23, HIF1AN, TXNDC15, MFAP3L, FAM222A, ZNF672, NSUN4, CBX3, ZKSCAN1, ZNF367, TMEM207, USP54, TSPO, IARS2,
TAGAP, CCDC88A, SLC9B1P1, GART, GPR3, FXYD3, GATC, ANKRD44, RAD51B, ALKBH2, PIK3R6, AAMDC, LRIT1, CPM, AIMP1, SNX9, PTCRA, MRPL51, SS18, ASPRV1, TTF2, KATNIP, BDNF-AS, CCN5, HTRA1,
CDH13, ATP5ME, YIF1A, PIGP, SH3BGR, SH3BP4, YBEY, SCGB2B2, PRSS23, ARMC5, ADSS1, HBEGF, POMT2, PSTK, ENPP7, IGFBP1, CLDND2, IL38, OLFML3, SPTLC2, RPS6KB2, DKFZP434A062, TRIM41, SPRED3, SRP68,
CDIPTOSP, ASCC2, TDRD7, TRIM65, ELAPOR2, MITD1, PABPC4, SH3PXD2A, MAPT-AS1, WFDC8, LOC100128361, LRATD2, CLDN15, NDST1, CCDC71, XRCC4, GAL3ST4, CDC42, FGF8, TMEM134, PGBD2, TMTC4, P4HA1, ACSM5, LOC441228,
MS4A15, MMP19, ADGRE2, MTAP, MMS22L, ERI2, SOX18, RHOG, ENTPD5, MBOAT1, BARD1, KLF3, BBIP1, CLIC4, FAM149B1, ATF5, SPACDR, CPNE2, IPO4, PRKAR1A, MPPE1, MTFR1, CLCN3, CYP4A11, CLMN,
EPCIP-AS1, ADORA3, FBXO24, CRYZ, HAPLN2, F11, TBX5, SLC39A11, SPPL2A, DMRTC2, ENOPH1, AGGF1, SLC5A11, STXBP3, GPR173, KCTD3, LINC00852, TUT1, IFNA16, WAS, DDR1, POLR2J2, TBC1D22A-AS1, EEF1A1P12, CHST4,
ZNF480, FBXW4P1, UFSP1, RNF5P1, LYAR, NENF, C7orf25, NXT2, HEATR5A, TBCB, PGK2, PACS2, EPRS1, MYBPH, DNER, KLF1, ERCC2, PRB3, OR6W1P, TMEM63A, SNRPG, ENOSF1, CA5BP1, GGT1, ZNF135,
TLCD5, ZNF471, NUDT13, ARHGEF2, KLHL21, ATP10B, ECE1, CCT6A, TBX6, ARHGEF37, MPL, NOP9, HSPE1P7, NME8, SOX3, GATA1, DBF4B, KDR, TAF1L, TMC8, DICER1, PLA2G6, DIXDC1, GFM1, LIME1,
DYNC1LI2, P3H2, ENTPD2, MAGEA6, SH3TC1, NAT8B, ATP6V0A4, GJC2, RUFY2, TMEM123, IL23A, SEPTIN7P2, GFI1B, PLIN4, LMX1A, GDI2, SNAPIN, SPSB4, NKX6-2, NUP133, DIPK1A, SUMF1, PPIAP26, STX2, NDE1,
CIAO2A, ELOA3P, NEK8, KBTBD13, GNG7, SKP2, MRPL11, BCAS1, SPATA6, C21orf58, ALDOB, PIGF, TMEM184B, CLN5, KRCC1, DAZAP2, C1GALT1C1, MGC72080, TRMT61A, CFAP46, TMBIM4, PALM2AKAP2, SPRR4, NMRAL1, BEST1,
ATL3, CCT6B, FAM177A1, USH1C, DST, PNKP, MNX1, LOC441454, ZBTB5, ELF4, TMEM106B, RAMP3, USP32, CPPED1, FCER1G, ASTN2, PHF7, CASP16P, SLC25A21-AS1, GBP6, DLL1, MAN2A2, BRD7, NIPA1, RCBTB1,
ZNF271P, SIX3, LOC646890, CD37, CHRAC1, DUS4L, NT5DC1, FBXL19-AS1, SCRG1, GABRP, SUSD3, KRTAP20-3, RBMY1A1, SDS, ARSI, LOC100131360, IFI6, CKS1B, LBX2, RHCE, TSPAN32, LOC389033, FLJ36848, TTLL4, GPR62,
CFTR, MAGEA8, DOCK1, SETD7, TCN2, NIPAL3, ATP6V1E2, MGME1, ABHD15, SGPP1, NIPAL4, EEF1A1P32, CMC4, KCTD18, DHFR2, MAPK8IP1, ACYP2, SLC9B1, KCNQ1, UTP20, FUCA2, SNX29P2, TAT, SNX1, FAN1,
NECAP2, XPNPEP2, SLC12A6, HOXC12, CYB561A3, HSPA1B, LOC100418883, MTMR2, SAA2, CELA2B, PLS3, MYCN, LOC100130256, SYCE3, TASL, DOCK9, WNT4, KRTAP19-4, PSD4, STX16, ZCCHC24, C10orf90, FKBP6, TMEM230, AIDA,
ZNF407-AS1, MUL1, UVRAG, CENPQ, ERBIN, ARL8A, TMEM82, OR2T4, QARS, PRKACG, ZNF621, RPL23AP7, FSCB, CEL, GSN, KRTAP20-1, CNN2, SNHG5, FOXA2, POLR2J, PPP2R5A, SLC16A3, PPIF, EIF2B1, ZDHHC12,
TMEM125, PHGDH, SPATA22, KRTCAP2, IGF2-AS, CCL17, AHR, ACTMAP, TAPBPL, EPHX3, POLR3D, ZNF181, PAX9, IBA57, FIS1, ATP8A1, SVOPL, RHO, ATG3, KSR1, C1orf198, SMG9, VPS52, LHPP, AAR2,
ELOVL2, MBNL2, FAM225B, ELOVL5, CXCR4, NUDT1, CHRNA4, LOC342541, PTPRH, MTMR9LP, PTPN13, C6orf52, IL10RB, MMP11, NSMCE4A, CENPN, VAMP8, LZTS2, TMSB4Y, SLC16A8, GRK5, EFCAB11, CLN3, SEPSECS, S100B,
OR9Q1, RCAN1, BORCS5, SLC16A1, FDFT1, LYPD2, DPYSL5, EIF2B2, FNTB, FOXF1, INO80B, NXPH2, ALG5, TRPV5, SORT1, SBDSP1, ICOSLG, NEAT1, TAF13, MIR100HG, THAP8, TMEM174, TRIOBP, SLC52A1, ZNF572,
INSYN2B, SLC38A12, MYO18A, LOC391334, NUMA1, GTF2IRD1, SNAP23, TMEM18, LOC647030, NKX6-3, SERPINB6, ANHX, RAD51, MAGEA5P, RPSA, PRRG2, PNPLA1, FBXL9P, ZNF805, SUGT1P1, TZMP1, MOS, SETD3, SP2, SLC35F6,
NASP, TWF1, CLRN2, MYL11, SEC61A2, SIGLEC5, CASKIN2, LINC00174, GSDMD, FOXN1, LRP10, IGFALS, LY86, CYP20A1, KAT2B, MPC1, PLPP1, THAP9, DBI, ADAMTS4, PRR22, CHRNA2, AIF1L, DIPK1C, LIPE,
KIF6, TP53I3, MBOAT2, GABARAP, RIMOC1, DIP2C, PTGR2, OTUD4, CDK15, MS4A6E, ZDHHC14, JPT2, POTEKP, FAT4, S1PR2, RGS16
